SLC39A9 (Homo sapiens): relations recorded in MSigDB transcription factor motif sets

SLC39A9 has its expression controlled by E2F1; ELK1; ETV7; GABPA; GABPB2; MYOG; NKX2-1; REPIN1; SOX9; YY1.